Primary Effusion Lymphoma
Homo sapiens, Harmonizome dataset DisGeNET Gene-Disease Associations

Primary effusion lymphoma (PEL) is a large B-cell lymphoma located in the body cavities, characterized by pleural, peritoneal, and pericardial fluid lymphomatous effusions and that is always associated with human herpes virus-8 (HHV-8). (Orphanet Rare Disease Ontology, Orphanet_48686)

Link: https://www.disgenet.org/browser/0/1/0/C1292753
Set type: disease
Association: gene-disease associations curated from genetic association studies
Measurement: genetic association by data aggregation from genome-wide association and other genetic association studies

Genes (162):
SESN2, BSG, ACKR3, LPAR2, LIF, CNTRL, STAT3, MNDA, SPHK1, MSC, SUMO2, BCL6, TRAF6, PRKAB1, TNFRSF8, USP7, BRS3, SELPLG, CLIP2, TCL1B, MTOR, MUM1, RNF19A, NOTCH1, ABCG2,
ADRA1A, CDKN3, NLRP1, GPR42, VKORC1, PTGS2, CIB1, GRAP2, FGF2, CD274, IRF4, FADD, PRDM1, CDKN1B, FUS, PRKCZ, IKZF1, DNASE1, BIRC5, F10, THBS1, IL6ST, IL6, PSIP1, GTF2H4,
BCL2, TGFBR2, CLIP1, XPO1, EPHB2, IKZF3, MET, KRT20, AKT1, SDC1, LGALS1, POU2F2, SMUG1, IL18R1, CASP8, CXCR6, SLC22A2, PRKAA2, PRKAA1, HIF1A, NTRK1, SSTR4, FHIT, CDK1, SIRT1,
CALR, CCK, AHSA1, CD47, UCHL1, PABPC1, PDLIM7, NFE2L2, EBI3, OPN1SW, TNF, IL6R, OSGIN1, HLA-C, KAT5, CXCL12, XK, PLXNB1, GSK3B, EDNRA, LRPPRC, CDC42EP1, IRF5, PPP1R11, CRK,
CTNNB1, CORO1C, CD86, SQSTM1, IGF2R, CCR5, POU2AF1, EPHA7, FAM107B, XBP1, BRAF, TP53, PCNA, SPHK2, MAPK14, BRD4, MALT1, BBC3, PAEP, NFKB2, GABPA, MCL1, TRIM28, STAT6, IL13,
WWOX, VDR, ATN1, IL10, MT-CO2, TYRO3, AIMP2, MYC, TNFRSF10B, LTA4H, CFLAR, FKBP4, MDM2, IL1B, PTPRC, HGF, CDKN2A, CAT, CRBN, MAPK1, MS4A1, XRCC5, CASP3, NCAM1, POLDIP2,
CTSD, EPHA2, INAFM2, DHFR, ICAM1, TCL1A, PAX5, ADRA2B, IRAK1, VEGFA, POMC, CCND2
